Organism: Homo sapiens
Source: singleCellBase
Tissue: Cystic adenomatoid

Markers, PMID 32979365 (7):
- ACTA2 (actin alpha 2, smooth muscle)
- COL1A1 (collagen type I alpha 1 chain)
- COL1A2 (collagen type I alpha 2 chain)
- COL3A1 (collagen type III alpha 1 chain)
- DCN (decorin)
- DES (desmin)
- PDGFRB (platelet derived growth factor receptor beta)

Cell type: Mesenchymal cells, Cystic adenomatoid
Papers: Single-cell transcriptome profiling reveals the mechanism of abnormal proliferation of epithelial cells in congenital cystic adenomatoid malformation
